Organism: Homo sapiens
Source: miEAA, GO Annotations indirect mature

microRNAs (96):
hsa-miR-20a-5p, hsa-miR-133a-3p, hsa-miR-7703, hsa-miR-4722-3p, hsa-miR-381-3p, hsa-miR-335-5p, hsa-miR-4433b-3p, hsa-miR-6133, hsa-miR-1321, hsa-miR-150-5p, hsa-miR-7106-5p, hsa-miR-23a-5p, hsa-miR-200a-3p, hsa-miR-6727-3p, hsa-miR-23b-5p, hsa-miR-6785-5p, hsa-miR-6127, hsa-miR-6499-3p, hsa-miR-498-5p, hsa-miR-636, hsa-miR-595, hsa-miR-1273c, hsa-miR-5089-5p, hsa-miR-630, hsa-miR-4722-5p,
hsa-miR-5681a, hsa-miR-4756-5p, hsa-miR-1249-5p, hsa-miR-221-3p, hsa-miR-658, hsa-miR-26b-5p, hsa-miR-6086, hsa-miR-6883-5p, hsa-miR-5708, hsa-miR-6840-3p, hsa-miR-6720-5p, hsa-miR-122-5p, hsa-miR-192-5p, hsa-miR-4266, hsa-miR-222-3p, hsa-miR-1-3p, hsa-miR-6511a-5p, hsa-miR-4257, hsa-miR-6730-5p, hsa-miR-6742-3p, hsa-miR-6888-5p, hsa-miR-6506-5p, hsa-miR-619-5p, hsa-miR-25-5p, hsa-miR-6512-3p,
hsa-miR-342-3p, hsa-miR-877-3p, hsa-miR-4293, hsa-miR-130a-3p, hsa-miR-1298-5p, hsa-miR-6130, hsa-miR-651-5p, hsa-miR-6814-5p, hsa-miR-647, hsa-miR-23b-3p, hsa-miR-218-5p, hsa-miR-377-5p, hsa-miR-6797-5p, hsa-miR-562, hsa-miR-665, hsa-miR-4728-5p, hsa-miR-1910-3p, hsa-miR-4537, hsa-miR-766-5p, hsa-miR-766-3p, hsa-miR-2467-3p, hsa-miR-455-3p, hsa-miR-4739, hsa-miR-1228-3p, hsa-miR-488-3p,
hsa-miR-149-3p, hsa-miR-671-3p, hsa-miR-5697, hsa-miR-6747-3p, hsa-miR-5571-5p, hsa-miR-508-5p, hsa-miR-23a-3p, hsa-miR-4279, hsa-miR-1976, hsa-miR-4510, hsa-miR-6129, hsa-miR-7-5p, hsa-miR-206, hsa-miR-1827, hsa-miR-4793-3p, hsa-miR-186-5p, hsa-miR-6516-5p, hsa-miR-648, hsa-miR-4695-5p, hsa-miR-4714-3p, hsa-miR-4768-3p

microRNA set: atrial cardiac muscle cell action potential (GO:0086014)
